ZNF555 (zinc finger protein 555)
Homo sapiens, ChEA3 tissue library, breast

Content: genes co-expressed with the factor in samples of this tissue

Co-expressed genes (300):
DMRTB1, OR7A18P, POM121L10P, AC068831.12, IMP3P1, RP11-345P4.11, U51561.1, IZUMO1R, CTD-2555K7.3, DPEP3, ACNATP, DUSP8P2, FGFR3P1, RP5-998G20.1, KRT8P19, AC114814.2, RP11-20P5.2, C10orf62, CICP7, RPSAP34, NPAP1P6, ACTL7B, SHC1P1, GAPDHP45, OR2P1P,
AC093166.2, PEAK3, TMEM17, RPSAP66, MTND2P17, R3HDM4, AC138035.3, RP4-562J12.1, OR51S1, MRPS21P2, SPMAP1, PURA, NYX, ECM1P2, CLRN2, OR10H1, RP1-159M24.1, AC002523.1, DMC1, GYG1P1, KRT74, GNAT1, ADAMTSL1, FGF6, BMS1P8,
OR4A4P, IL17B, SLC4A9, MARK2P17, LY6L, AC097523.1, UGT2A2, PHOX2B, RP11-548K12.7, CAPZA3, DRD3, OR2L1P, RP11-963H1.1, RP1-169K13.3, UBBP3, OR4B1, CH507-236L23.5, NUS1P3, AC062016.2, RPL34P29, TAAR2, SLC25A36P1, RP11-570J4.2, LA16C-60H5.7, RP11-351O2.2,
DAGLB, IFNA10, GLUD1P3, GGTA2P, AC104131.1, SERPINA2, POU5F1P6, IFNLR1, RP11-420L9.2, TAS1R2, FATE1, AC111200.7, BCAR1P2, LHFPL1, RP11-548K12.6, AC006130.4, OR4G4P, KRTAP4-5, SPATA31F2P, RP11-959I15.1, GAPDHP23, RP11-344N17.6, OR6J1, GPR83, GLTPD2,
LGI3, RP11-6B19.3, RUFY3, PLPP4, KRT27, NTSR2, TNRC18P2, RP11-29B11.5, TMEM229A, AC006022.4, RP13-672B3.5, OR1A1, ASIC2, POM121L4P, AF238378.7, RP11-417B4.3, KRTAP5-5, ALG1L15P, SLAMF1, HMGB3P7, CICP19, KRTAP10-3, IGHVII-78-1, TMEM235, CBFA2T2,
ZAN, RP11-810H18.1, RP11-424C20.2, AC013399.3, HIGD1AP14, RP11-395C3.1, MPC1L, CST13P, KIR2DL2, REG1B, RP11-492D6.3, CTDP1, OR2T27, MAGEA10, RP11-116B19.2, CDNF, AQP2, RRP7A, RBM8B, OR4A42P, LCN9, MAG, AC104308.2, SALL4P6, RP11-457I16.4,
DNAJB1P1, RPL18AP16, MRGPRX3, TMEM97P1, RPSAP15, MTCO1P52, SERPINH1P1, IL3, ADAD1, KRTAP4-1, NR1H3, AC005722.4, CCN6, RP11-1360M22.2, GRAMD4P6, SFPQP1, TEX55, DENND1C, GAPDHP21, BPIFB4, PDE4C, DUSP8P1, MUC17, R3HDML, GLT6D1,
GLUD1P2, AC010240.3, CRLF2, ATOH7, SSTR4, PGA5, FKBP11, RP11-368P15.1, CD2, GOLGA2P4, HMGN1P2, ATP4A, RFKP2, TTBK1, HNRNPA1P39, SSX6P, RIBC1, CAPN14, SIGLEC12, RP11-356C4.6, IGKV2D-18, GAPDHP48, PRSS36, CTC-295J13.3, RP11-24M17.5,
RP11-404G16.2, LIPM, OR7A1P, CACTIN, PTP4A1P3, OR2L2, OR2A7, ZMYND15, NKX2-3, OR8G1, AL022345.10, RP11-335G20.7, CLUHP3, TRIM24, SMAD4, POU2F3, AF196972.4, DMRTA2, NF1P12, RP11-267M23.6, AC005336.5, KCNT2, HLA-J, CCDC12, SNX18P9,
RPP25L, VRTN, OPN4, RP13-93L13.2, AC009518.2, TOMM40L, CTD-2200P10.1, MROH7-TTC4, LL22NC03-80A10.6, ULBP2, RP11-791G16.4, ZSCAN20, SLC36A3, NKX2-6, DPEP2, DEFA5, FOXP3, OR7E158P, ZNF415, CTNNA1P1, OR52B6, RP11-409K20.7, SF3B5, RASGRP3, MTCO2P9,
RP11-146E13.5, OR51H2P, MYLKP1, CTD-2160D9.1, HSD3BP1, FOXL2, RP13-444K19.1, SSTR5, TRIM49D2, KLF2P1, OR2A5, EPC1, ZNF274, MUC22, CCDC27, KIR2DP1, CSF2RB, ZSCAN5B, PRR13P3, OR6C2, KRT42P, ZFYVE21, OR10H2, POM121L6P, ERICH4,
SLC25A6P1, OR1S2, MEP1AP4, RPSAP40, HYPK, RP11-439M15.1, RP13-279N23.2, KIF4CP, BARHL1, TMEM108, RP11-1109M24.13, IMP3, MNX1, CHRM2, KRTAP4-9, IGHVII-53-1, RP11-556O9.3, HRH2, CRYGN, ZNF689, SIGLEC21P, SETP4, GOLGA8EP, MRE11P1, RP11-72I8.2
